Organism: Homo sapiens
Source: GenCC gene-disease validity submissions

Genes (1):
- SMC3 (structural maintenance of chromosomes 3): strong (autosomal dominant, Labcorp Genetics (formerly Invitae)) PMID:17273969 PMID:18996922; strong (autosomal dominant, PanelApp Australia) PMID:18996922 PMID:25655089; definitive (autosomal dominant, G2P) PMID:17273969 PMID:20358602

Disease: Cornelia de Lange syndrome 3
Identifier: MONDO:0012555
